# positive regulation of myoblast proliferation

Organism: Canis lupus familiaris
Source: Gene Ontology annotations
Aspect: biological process
Evidence codes: IEA electronic annotation

Any process that activates or increases the frequency, rate or extent of myoblast proliferation.

Genes annotated directly (2):
- MEGF10 (multiple EGF like domains 10): involved in, IEA
- SOX15 (SRY-box transcription factor 15): involved in, IEA

Further genes annotated to more specific terms (2):
- ATF2 (activating transcription factor 2)
- GATA6 (GATA binding protein 6)

Identifier: GO:2000288
Parent terms: is a positive regulation of cell population proliferation; is a regulation of myoblast proliferation
Regulates: positively regulates myoblast proliferation
Child terms with annotated genes: positive regulation of cardiac muscle myoblast proliferation (2)
